# Mitochondrial Complex II Deficiency

Organism: Homo sapiens
Source: PathWhiz, Enrichment Map gene sets

Genes (21):
- IDH3G (isocitrate dehydrogenase (NAD(+)) 3 non-catalytic subunit gamma)
- ACO2 (aconitase 2)
- FH (fumarate hydratase)
- DLAT (dihydrolipoamide S-acetyltransferase)
- IDH3A (isocitrate dehydrogenase (NAD(+)) 3 catalytic subunit alpha)
- DHTKD1 (dehydrogenase E1 and transketolase domain containing 1)
- PC (pyruvate carboxylase)
- SUCLG2 (succinate-CoA ligase GDP-forming subunit beta)
- DLD (dihydrolipoamide dehydrogenase)
- MDH1 (malate dehydrogenase 1)
- SDHB (succinate dehydrogenase complex iron sulfur subunit B)
- DLST (dihydrolipoamide S-succinyltransferase)
- SUCLG1 (succinate-CoA ligase GDP/ADP-forming subunit alpha)
- IDH3B (isocitrate dehydrogenase (NAD(+)) 3 non-catalytic subunit beta)
- MPC1 (mitochondrial pyruvate carrier 1)
- PDHB (pyruvate dehydrogenase E1 subunit beta)
- SDHA (succinate dehydrogenase complex flavoprotein subunit A)
- CS (citrate synthase)
- SDHD (succinate dehydrogenase complex subunit D)
- PDHA1 (pyruvate dehydrogenase E1 subunit alpha 1)
- SDHC (succinate dehydrogenase complex subunit C)

Identifier: PW000524
